GO term: cartilage development
Species: Homo sapiens
Database: Gene Ontology annotations
Description: The process whose specific outcome is the progression of a cartilage element over time, from its formation to the mature structure. Cartilage elements are skeletal elements that consist of connective tissue dominated by extracellular matrix containing collagen type II and large amounts of proteoglycan, particularly chondroitin sulfate.
Identifier: GO:0051216
Synonyms: cartilage biogenesis; cartilage biosynthesis; cartilage element development; cartilage formation; cartilage organ development; chondrogenesis
Parent terms: is a animal organ development; part of skeletal system development; part of connective tissue development
Child terms with annotated genes: cartilage condensation (7); chondrocyte differentiation (49); cartilage development involved in endochondral bone morphogenesis (12); trachea cartilage development (1); cartilage morphogenesis (2); chondroblast differentiation (3); articular cartilage development (3)
Aspect: biological process
Evidence codes: IBA biological aspect of ancestor; IDA direct assay; IEA electronic annotation; IEP expression pattern; IMP mutant phenotype; ISS sequence or structural similarity; NAS non-traceable author statement; TAS traceable author statement

Genes annotated directly (19):
- CD44 (CD44 molecule (IN blood group)): involved in, IEP PMID:11944887
- CHI3L1 (chitinase 3 like 1): involved in, NAS PMID:8245017
- COL11A2 (collagen type XI alpha 2 chain): involved in, IMP PMID:9188673; IBA; IEA
- COL2A1 (collagen type II alpha 1 chain): involved in, TAS PMID:7550321
- DDRGK1 (DDRGK domain containing 1): involved in, IMP PMID:28263186; IBA; IEA
- GDF2 (growth differentiation factor 2): involved in, TAS PMID:20406889
- GHRL (ghrelin and obestatin prepropeptide): involved in, NAS PMID:15576457
- HES5 (hes family bHLH transcription factor 5): involved in, IDA PMID:17093926; IEA
- HYAL1 (hyaluronidase 1): involved in, IEP PMID:11944887
- HYAL2 (hyaluronidase 2): involved in, IEP PMID:11944887
- HYAL3 (hyaluronidase 3): involved in, IEP PMID:11944887
- IHH (Indian hedgehog signaling molecule): involved in, IMP PMID:17889828
- IL17F (interleukin 17F): involved in, IDA PMID:11574464
- ITGB8 (integrin subunit beta 8): involved in, IMP PMID:24312400
- NFATC2 (nuclear factor of activated T cells 2): involved in, IMP PMID:35789258; IEA
- PKD1 (polycystin 1, transient receptor potential channel interacting): involved in, IEP PMID:11891195; IEA
- SNORC (secondary ossification center associated regulator of chondrocyte maturation): involved in, IEA; ISS
- TRIP11 (thyroid hormone receptor interactor 11): involved in, IMP PMID:30728324
- ZBTB16 (zinc finger and BTB domain containing 16): involved in, IDA PMID:21547890

Genes annotated directly: involved in, IEA (10):
- COL3A1 (collagen type III alpha 1 chain)
- EVC (EvC ciliary complex subunit 1)
- FGFR3 (fibroblast growth factor receptor 3)
- GATA3 (GATA binding protein 3)
- LUM (lumican)
- NFIA (nuclear factor I A)
- NPR2 (natriuretic peptide receptor 2)
- TGFBR2 (transforming growth factor beta receptor 2)
- TIMP1 (TIMP metallopeptidase inhibitor 1)
- WNT7A (Wnt family member 7A)

Genes annotated directly: involved in, ISS (6):
ADGRG6, ATP7A, CTDSPL2, HOXD3, SOX5, SOX6

Genes annotated directly: involved in, ISS; IEA (4):
CREB3L2, SULF2, SOX9, SULF1

Further genes annotated to more specific terms (51):
- RB1 (RB transcriptional corepressor 1)
- RUNX2 (RUNX family transcription factor 2)
- FGF4 (fibroblast growth factor 4)
- BMPR2 (bone morphogenetic protein receptor type 2)
- NPPC (natriuretic peptide C)
- WNT2B (Wnt family member 2B)
- TRPV4 (transient receptor potential cation channel subfamily V member 4)
- ADAMTS12 (ADAM metallopeptidase with thrombospondin type 1 motif 12)
- TGFBI (transforming growth factor beta induced)
- EIF2AK3 (eukaryotic translation initiation factor 2 alpha kinase 3)
- MGP (matrix Gla protein)
- OTOR (otoraplin)
- OSR1 (odd-skipped related transcription factor 1)
- ATF2 (activating transcription factor 2)
- AGRN (agrin)
- BMP4 (bone morphogenetic protein 4)
- SNX19 (sorting nexin 19)
- GHR (growth hormone receptor)
- BMP2 (bone morphogenetic protein 2)
- CER1 (cerberus 1, DAN family BMP antagonist)
- GPLD1 (glycosylphosphatidylinositol specific phospholipase D1)
- MEF2C (myocyte enhancer factor 2C)
- OPTC (opticin)
- DAG1 (dystroglycan 1)
- BMPR1B (bone morphogenetic protein receptor type 1B)
- OGN (osteoglycin)
- TSKU (tsukushi, small leucine rich proteoglycan)
- SLC26A2 (solute carrier family 26 member 2)
- STC1 (stanniocalcin 1)
- RUNX1 (RUNX family transcription factor 1)
- OSR2 (odd-skipped related transciption factor 2)
- EPYC (epiphycan)
- MUSTN1 (musculoskeletal, embryonic nuclear protein 1)
- BMPR1A (bone morphogenetic protein receptor type 1A)
- WNT10B (Wnt family member 10B)
- SCX (scleraxis bHLH transcription factor)
- AMELX (amelogenin X-linked)
- BMP1 (bone morphogenetic protein 1)
- HOXA11 (homeobox A11)
- NFIB (nuclear factor I B)
- GDF5 (growth differentiation factor 5)
- WNT5B (Wnt family member 5B)
- RARG (retinoic acid receptor gamma)
- CCN3 (cellular communication network factor 3)
- WNT7B (Wnt family member 7B)
- FGF2 (fibroblast growth factor 2)
- HMGA2 (high mobility group AT-hook 2)
- TGFB1 (transforming growth factor beta 1)
- RUNX3 (RUNX family transcription factor 3)
- ADAMTS7 (ADAM metallopeptidase with thrombospondin type 1 motif 7)
- SLC39A14 (solute carrier family 39 member 14)
